Organism: Rattus norvegicus
Source: Alliance of Genome Resources disease annotations
Evidence codes: IEA electronic annotation

Associated genes (3):
- Il13 (interleukin 13): marker via orthology, IEA based on IL13 (Hsa)
- RT1-Ba (RT1 class II, locus Ba): implicated via orthology, IEA based on HLA-DQA1 (Hsa)
- RT1-Ha (RT1 class II, locus Ha): implicated via orthology, IEA based on HLA-DPA1 (Hsa)

Disease: onchocerciasis
A filariasis that involves parasitic infection caused by the nematode Onchocerca volvulus, which is transmitted to humans through the bite of a blackfly of the genus Simulium. The worms spread throughout the body and, when they die, cause intense itching and a strong immune system response that can destroy nearby tissue. The symptoms include pruritus, dermatitis, blindness, onchocercomata (subcutaneous nodules), and lymphadenopathy.
Identifier: DOID:11678
Synonyms: infection by Onchocerca volvulus; Onchocerca volvulus infection; Onchocerciases; volvulosis
Parent terms: is a filariasis; is a Parasitic Skin Diseases
